# Mesenchymal progenitor cell, Muscle

Organism: Homo sapiens
Source: CellMarker 2.0
Tissue: Muscle
Condition: normal

Marker genes (4):
- ENG (endoglin): experiment (PMID 18978407)
- MCAM (melanoma cell adhesion molecule): reported as CD146; experiment (PMID 23766770)
- NT5E (5'-nucleotidase ecto): reported as CD73; experiment (PMID 18978407)
- THY1 (Thy-1 cell surface antigen): reported as CD90; experiment (PMID 18978407)

Cell Ontology: CL:0000134
Papers: Differentiation potential of multipotent progenitor cells derived from war-traumatized muscle tissue. The Journal of bone and joint surgery. American volume 2008 (PMID 18978407) | Prospective isolation of murine and human bone marrow mesenchymal stem cells based on surface markers. Stem cells international 2013 (PMID 23766770)
